# autosomal recessive intellectual developmental disorder 74

Organism: Homo sapiens
Source: Rat Genome Database disease ontology annotations
Evidence codes: IAGP association of genotype and phenotype; ISO sequence orthology

An autosomal recessive intellectual developmental disorder that is characterized by intellectual impairment, macrocephaly, and dysmorphic features and that has material basis in homozygous mutation in the APC2 gene on chromosome 19p13.3 Epilepsy with eyelid myoclonus has also been reported.

Genes annotated directly (2):
- ANAPC2 (anaphase promoting complex subunit 2): ISO PMID:25753423
- APC2 (APC regulator of Wnt signaling pathway 2): IAGP from ClinVar; IAGP from OMIM; IAGP from ClinVar PMID:25189415; 2 more

Identifier: DOID:0081218
Synonyms: MRT74; SOTOS3; Sotos syndrome 3
Parent terms: is a autosomal recessive intellectual developmental disorder
